Transcription factor: Nr5a2 (nuclear receptor subfamily 5, group A, member 2)
Species: Mus musculus
Database: TransmiR v3, ChIP-seq

Level 1: binding at a predicted promoter (59):
mmu-let-7b, mmu-let-7c-2, mmu-let-7e, mmu-mir-101c, mmu-mir-106b, mmu-mir-12196, mmu-mir-12203, mmu-mir-1231, mmu-mir-125a, mmu-mir-141, mmu-mir-1934, mmu-mir-1938, mmu-mir-1941, mmu-mir-1942, mmu-mir-1960, mmu-mir-1982, mmu-mir-200c, mmu-mir-203, mmu-mir-2139, mmu-mir-25, mmu-mir-26b, mmu-mir-29b-2, mmu-mir-29c, mmu-mir-3095, mmu-mir-3965,
mmu-mir-3968, mmu-mir-5104b, mmu-mir-5113, mmu-mir-5126, mmu-mir-5135, mmu-mir-6236, mmu-mir-6541, mmu-mir-6911, mmu-mir-6927, mmu-mir-6931, mmu-mir-6935, mmu-mir-6947, mmu-mir-695, mmu-mir-6955, mmu-mir-6969, mmu-mir-6990, mmu-mir-7000, mmu-mir-7001, mmu-mir-7008, mmu-mir-7013, mmu-mir-7027, mmu-mir-7031, mmu-mir-7048, mmu-mir-7060, mmu-mir-7082,
mmu-mir-7212, mmu-mir-7240, mmu-mir-7647, mmu-mir-7650, mmu-mir-7657, mmu-mir-7671, mmu-mir-8098, mmu-mir-93, mmu-mir-99b

Level 2: binding at a promoter supported by high-throughput data (18):
mmu-mir-293 mmu-mir-294 mmu-mir-5104 mmu-mir-375 mmu-mir-290a mmu-mir-7076 mmu-mir-291b mmu-mir-291a mmu-mir-7025 mmu-mir-5125 mmu-mir-7219 mmu-mir-6900 mmu-mir-7119 mmu-mir-295 mmu-mir-292a mmu-mir-7668 mmu-mir-677 mmu-mir-6966
